Organism: Homo sapiens
Source: Gene Ontology annotations
Aspect: biological process
Evidence codes: IDA direct assay; IMP mutant phenotype; NAS non-traceable author statement

Genes annotated directly (8):
- IL12A (interleukin 12A): involved in, IDA PMID:19088061
- IL12B (interleukin 12B): involved in, IDA PMID:19088061; NAS PMID:19088061
- IL12RB1 (interleukin 12 receptor subunit beta 1): involved in, IDA PMID:19088061; NAS PMID:19088061
- IL12RB2 (interleukin 12 receptor subunit beta 2): involved in, IDA PMID:19088061
- IL18 (interleukin 18): involved in, IDA PMID:19088061
- IL23A (interleukin 23 subunit alpha): involved in, IDA PMID:19088061; NAS PMID:19088061
- IL23R (interleukin 23 receptor): involved in, NAS PMID:19088061
- RASAL3 (RAS protein activator like 3): involved in, IMP PMID:25652366

Complexes and other annotated entities (4):
- Interleukin-12 complex: involved in, IDA PMID:19088061
- Interleukin-12-receptor ligand complex: involved in, IDA PMID:19088061
- Interleukin-23 complex: involved in, IDA PMID:19088061
- Interleukin-23 receptor-ligand complex: involved in, NAS PMID:19088061

GO term: positive regulation of NK T cell proliferation
Any process that activates or increases the frequency, rate or extent of natural killer T cell proliferation.
Identifier: GO:0051142
Synonyms: positive regulation of natural killer T cell proliferation; positive regulation of natural T cell proliferation; positive regulation of NK T lymphocyte proliferation; positive regulation of NK T-cell proliferation; positive regulation of NK T-lymphocyte proliferation; positive regulation of NKT cell proliferation
Parent terms: is a positive regulation of alpha-beta T cell proliferation; is a positive regulation of NK T cell activation; is a regulation of NK T cell proliferation
Regulates: positively regulates NK T cell proliferation
